# GOCC_PROTEIN_PHOSPHATASE_4_COMPLEX

Organism: Mus musculus
Source: MSigDB 2026.2.Mm, GO cellular component

protein phosphatase 4 complex

Members (7):
Ppp4c, Ppp4r1, Ppp4r2, Ppp4r3a, Ppp4r3b, Ppp4r3c1, Ppp4r3c2

Exact source: GO:0030289
